GNAZ
Homo sapiens, miEAA, miRTarBase mature

microRNAs (10):
- hsa-miR-2276-5p
- hsa-miR-30b-5p
- hsa-miR-4469
- hsa-miR-4793-3p
- hsa-miR-5587-5p
- hsa-miR-642a-5p
- hsa-miR-6749-3p
- hsa-miR-6801-5p
- hsa-miR-6892-3p
- hsa-miR-7152-3p
